Organism: Homo sapiens
Source: GeneSigDB
Tissue: Lymphoma
Study organism: Human
Platform: Custom cDNA Array
Source paper: PMID 12077300, SuppTable21

Genes (99):
- ICAM2 (intercellular adhesion molecule 2)
- TTK (TTK protein kinase)
- KPNA2 (karyopherin subunit alpha 2)
- DTX1 (deltex E3 ubiquitin ligase 1)
- SRP14 (signal recognition particle 14)
- WAS (WASP actin nucleation promoting factor)
- RAN (RAN, member RAS oncogene family)
- GOT2 (glutamic-oxaloacetic transaminase 2)
- AHR (aryl hydrocarbon receptor)
- SLC2A1 (solute carrier family 2 member 1)
- VIM (vimentin)
- POR (cytochrome p450 oxidoreductase)
- HDGF (heparin binding growth factor)
- ARPC2 (actin related protein 2/3 complex subunit 2)
- RALB (RAS like proto-oncogene B)
- PIM1 (Pim-1 proto-oncogene, serine/threonine kinase)
- TM4SF1 (transmembrane 4 L six family member 1)
- EVI2B (ecotropic viral integration site 2B)
- OGDH (oxoglutarate dehydrogenase)
- MXI1 (MAX interactor 1, dimerization protein)
- LYN (LYN proto-oncogene, Src family tyrosine kinase)
- PRDM1 (PR/SET domain 1)
- CD81 (CD81 molecule)
- UROS (uroporphyrinogen III synthase)
- CD53 (CD53 molecule)
- NME1 (NME/NM23 nucleoside diphosphate kinase 1)
- OAZ1 (ornithine decarboxylase antizyme 1)
- PDGFRB (platelet derived growth factor receptor beta)
- FOS (Fos proto-oncogene, AP-1 transcription factor subunit)
- ARPC3 (actin related protein 2/3 complex subunit 3)
- CYBB (cytochrome b-245 beta chain)
- ATIC (5-aminoimidazole-4-carboxamide ribonucleotide formyltransferase/IMP cyclohydrolase)
- SLC2A5 (solute carrier family 2 member 5)
- MYC (MYC proto-oncogene, bHLH transcription factor)
- ACTG1 (actin gamma 1)
- ZNF41 (zinc finger protein 41)
- MAP3K5 (mitogen-activated protein kinase kinase kinase 5)
- GAS7 (growth arrest specific 7)
- APOD (apolipoprotein D)
- MTHFD2 (methylenetetrahydrofolate dehydrogenase (NADP+ dependent) 2, methenyltetrahydrofolate cyclohydrolase)
- E2F5 (E2F transcription factor 5)
- UCHL3 (ubiquitin C-terminal hydrolase L3)
- CCR8 (C-C motif chemokine receptor 8)
- PDCD6 (programmed cell death 6)
- LAPTM5 (lysosomal protein transmembrane 5)
- STAT6 (signal transducer and activator of transcription 6)
- TCL1A (TCL1 family AKT coactivator A)
- TPI1 (triosephosphate isomerase 1)
- ATF1 (activating transcription factor 1)
- FBL (fibrillarin rRNA 2'-O-methyltransferase)
- RBM6 (RNA binding motif protein 6)
- BRF1 (BRF1 general transcription factor IIIB subunit)
- ACTB (actin beta)
- PTPRA (protein tyrosine phosphatase receptor type A)
- DTNB (dystrobrevin beta)
- BTF3 (basic transcription factor 3)
- ALDOA (aldolase, fructose-bisphosphate A)
- LDHA (lactate dehydrogenase A)
- AHCY (adenosylhomocysteinase)
- CXCR4 (C-X-C motif chemokine receptor 4)
- CCT3 (chaperonin containing TCP1 subunit 3)
- TK1 (thymidine kinase 1)
- IMPDH2 (inosine monophosphate dehydrogenase 2)
- SET (SET nuclear proto-oncogene)
- PGK1 (phosphoglycerate kinase 1)
- EEF2 (eukaryotic translation elongation factor 2)
- PTPRC (protein tyrosine phosphatase receptor type C)
- HSPD1 (heat shock protein family D (Hsp60) member 1)
- CDA (cytidine deaminase)
- SLC25A6 (solute carrier family 25 member 6)
- CD79A (CD79a molecule)
- MTHFD1 (methylenetetrahydrofolate dehydrogenase, cyclohydrolase and formyltetrahydrofolate synthetase 1)
- HDAC1 (histone deacetylase 1)
- CD37 (CD37 molecule)
- GRHPR (glyoxylate and hydroxypyruvate reductase)
- NKG7 (natural killer cell granule protein 7)
- PGAM1 (phosphoglycerate mutase 1)
- RGS2 (regulator of G protein signaling 2)
- RABIF (RAB interacting factor)
- IDH2 (isocitrate dehydrogenase (NADP(+)) 2)
- SLC25A5 (solute carrier family 25 member 5)
- GLUL (glutamate-ammonia ligase)
- GRSF1 (G-rich RNA sequence binding factor 1)
- CD79B (CD79b molecule)
- ADSL (adenylosuccinate lyase)
- INSIG1 (insulin induced gene 1)
- DUT (deoxyuridine triphosphatase)
- FTL (ferritin light chain)
- LTB (lymphotoxin beta)
- CD9 (CD9 molecule)
- XBP1 (X-box binding protein 1)
- SSR4 (signal sequence receptor subunit 4)
- NME2 (NME/NM23 nucleoside diphosphate kinase 2)
- CASP5 (caspase 5)
- TUBB (tubulin beta class I)
- NCF1 (neutrophil cytosolic factor 1)
- DDX21 (DExD-box helicase 21)
- IL2RB (interleukin 2 receptor subunit beta)
- CKS2 (CDC28 protein kinase regulatory subunit 2)

Signature: Lymphoma_Lossos02_152genes
Supplemental Table 2:ÿFunctional groupings of representative genes with altered gene expression (at least 3-fold change in 3 or more cases) during FCL higher-grade transformation.
